Gene set: systemic lupus erythematosus
Species: Homo sapiens
Database: Harmonizome dataset HPO Gene-Disease Associations
Description: A lupus erythematosus that is an inflammation of connective tissue marked by skin rashes, joint pain and swelling, inflammation of the kidneys and inflammation of the tissue surrounding the heart. (Human Disease Ontology, DOID_9074)
Link: http://compbio.charite.de/hpoweb/showterm?id=HP:0002725
Set type: phenotype
Association: gene-phenotype associations by mapping disease genes to disease phenotypes
Measurement: association by data aggregation

Genes (11):
- C1QA (complement C1q A chain)
- C1QB (complement C1q B chain)
- C1QC (complement C1q C chain)
- C1S (complement C1s)
- C2 (complement C2)
- C4A (complement C4A (Chido/Rodgers blood group))
- C8A (complement C8 alpha chain)
- ITGAM (integrin subunit alpha M)
- PEPD (peptidase D)
- SERPING1 (serpin family G member 1)
- TREX1 (three prime repair exonuclease 1)
